Pathway: fructosuria pathway
Species: Homo sapiens
Database: Rat Genome Database Pathway Ontology annotations
Description: An autosomal recessive condition resulting from alterations in fructose metabolism and associated with defects in the ketohexokinase (KHK) gene.
Identifier: PW:0002388
Synonyms: fructosuria disease pathway
Parent terms: is a inborn error of fructose metabolism pathway
Evidence codes: EXP inferred from experiment

Genes annotated directly: EXP from SMPDB (18):
- FPGT (fucose-1-phosphate guanylyltransferase)
- ALDOB (aldolase, fructose-bisphosphate B)
- GMPPB (GDP-mannose pyrophosphorylase B)
- FCSK (fucose kinase)
- PHPT1 (phosphohistidine phosphatase 1)
- PFKL (phosphofructokinase, liver type)
- GFUS (GDP-L-fucose synthase)
- MPI (mannose phosphate isomerase)
- KHK (ketohexokinase)
- AKR1B1 (aldo-keto reductase family 1 member B)
- ALDOA (aldolase, fructose-bisphosphate A)
- HK1 (hexokinase 1)
- TPI1 (triosephosphate isomerase 1)
- FBP1 (fructose-bisphosphatase 1)
- GMDS (GDP-mannose 4,6-dehydratase)
- PFKFB1 (6-phosphofructo-2-kinase/fructose-2,6-biphosphatase 1)
- SORD (sorbitol dehydrogenase)
- PMM1 (phosphomannomutase 1)
